Organism: Homo sapiens
Source: GenCC gene-disease validity submissions

Genes (1):
- TIMMDC1 (translocase of inner mitochondrial membrane domain containing 1): moderate (autosomal recessive, Illumina) PMID:24344204 PMID:25613900; strong (autosomal recessive, Labcorp Genetics (formerly Invitae)) PMID:28604674 PMID:30981218; strong (autosomal recessive, PanelApp Australia) PMID:28604674 PMID:30981218

Disease: mitochondrial complex I deficiency, nuclear type 31
Identifier: MONDO:0032634
